Organism: Sus scrofa
Source: Gene Ontology annotations
Aspect: biological process
Evidence codes: IBA biological aspect of ancestor; IEA electronic annotation

Genes annotated directly (3):
- MFSD2A (MFSD2 lysolipid transporter A, lysophospholipid): involved in, IBA; IEA
- SLC27A1 (solute carrier family 27 member 1): involved in, IEA
- SLC27A4 (solute carrier family 27 member 4): involved in, IEA

GO term: lipid transport across blood-brain barrier
The directed movement of lipid molecules passing through the blood-brain barrier.
Identifier: GO:1990379
Synonyms: lipid transport across blood brain barrier
Parent terms: is a lipid transport; is a transport across blood-brain barrier
